Organism: Xenopus tropicalis
Source: Gene Ontology annotations
Aspect: biological process
Evidence codes: IBA biological aspect of ancestor

Genes annotated directly (3):
- hint1 (histidine triad nucleotide binding protein 1): involved in, IBA
- nt5dc4 (5'-nucleotidase domain containing 4): involved in, IBA
- nt5c2 (5'-nucleotidase, cytosolic II): involved in, IBA

Further genes annotated to more specific terms (35):
- LOC100492955 (hexokinase-2)
- pfkm (phosphofructokinase, muscle)
- aldoc (aldolase, fructose-bisphosphate C)
- hk3 (hexokinase 3)
- pde9al (phosphodiesterase 9A like)
- hk1 (hexokinase 1)
- nudt4 (nudix hydrolase 4)
- tpi1 (triosephosphate isomerase 1)
- pgam2 (phosphoglycerate mutase 2)
- pde8a (phosphodiesterase 8A)
- aldob (aldolase, fructose-bisphosphate B)
- eno1 (enolase 1)
- pde2a (phosphodiesterase 2A)
- pde4b (phosphodiesterase 4B)
- nt5e (5'-nucleotidase, ecto (CD73))
- pfkp (phosphofructokinase, platelet)
- pklr (pyruvate kinase L/R)
- gck (glucokinase (hexokinase 4))
- pde4d (phosphodiesterase 4D)
- hkdc1l (hexokinase domain containing 1 like)
- pkm (pyruvate kinase M1/2)
- hkdc1 (hexokinase domain containing 1)
- pgam1 (phosphoglycerate mutase 1)
- eno4 (enolase 4)
- aldoa (aldolase, fructose-bisphosphate A)
- LOC100493823
- pde9a (phosphodiesterase 9A)
- pde8b (phosphodiesterase 8B)
- gpi (glucose-6-phosphate isomerase)
- pgk1 (phosphoglycerate kinase 1)
- pde4a (phosphodiesterase 4A)
- pde4c (phosphodiesterase 4C)
- gapdh (glyceraldehyde-3-phosphate dehydrogenase)
- eno3 (enolase 3 (beta, muscle))
- bpgm (bisphosphoglycerate mutase)

GO term: purine ribonucleotide catabolic process
The chemical reactions and pathways resulting in the breakdown of a purine ribonucleotide, a compound consisting of ribonucleoside (a purine base linked to a ribose sugar) esterified with a phosphate group at either the 3' or 5'-hydroxyl group of the sugar.
Identifier: GO:0009154
Synonyms: purine ribonucleotide breakdown; purine ribonucleotide catabolism; purine ribonucleotide degradation
Parent terms: is a purine nucleotide catabolic process; is a purine ribonucleotide metabolic process; is a ribonucleotide catabolic process
Child terms with annotated genes: AMP catabolic process (1); cAMP catabolic process (6); ADP catabolic process (24); cGMP catabolic process (3); adenosine 5'-(hexahydrogen pentaphosphate) catabolic process (1)
